# mmu-miR-7667-3p

Organism: Mus musculus
Source: DIANA-TarBase v9

Targets supported by HITS-CLIP (14):
- Lyn (Lyn proto-oncogene, Src family tyrosine kinase)
- Ccnd1 (cyclin D1)
- Tgfbr1 (transforming growth factor, beta receptor I)
- Ilkap (integrin-linked kinase-associated serine/threonine phosphatase 2C)
- Aldoa (aldolase A, fructose-bisphosphate)
- Plagl2 (pleiomorphic adenoma gene-like 2)
- Btg2 (BTG anti-proliferation factor 2)
- Mapk6 (mitogen-activated protein kinase 6)
- Bscl2 (BSCL2 lipid droplet biogenesis associated, seipin)
- Tti1 (TELO2 interacting protein 1)
- Cish (cytokine inducible SH2-containing protein)
- Dennd1b (DENN domain containing 1B)
- Rrm2 (ribonucleotide reductase M2)
- Scd2 (stearoyl-Coenzyme A desaturase 2)
